# Mycosis fungoides/Sezary syndrome NOS

Organism: Homo sapiens
Source: Enrichr library DisGeNET
Set type: genes associated with a disease
Resource: https://www.disgenet.org

Genes (20):
BMI1, CDKN2A, CDKN2B, COMMD3-BMI1, FAS, IL15, IL17A, IL2, IL2RA, ISG20, MRPL28, NXT1, PLCG1, PLVAP, SERPINH1, SUB1, TNFRSF1B, TNFRSF8, TOX, TRBV20OR9-2
